Organism: Homo sapiens
Source: DIANA-TarBase v9

Targets supported by HITS-CLIP (72):
- AKIRIN1 (akirin 1)
- ANK2 (ankyrin 2)
- BBS2 (Bardet-Biedl syndrome 2)
- BMPR2 (bone morphogenetic protein receptor type 2)
- BTBD3 (BTB domain containing 3)
- CACNG4 (calcium voltage-gated channel auxiliary subunit gamma 4)
- CHCHD5 (coiled-coil-helix-coiled-coil-helix domain containing 5)
- CHD6 (chromodomain helicase DNA binding protein 6)
- CNOT6 (CCR4-NOT transcription complex subunit 6)
- DACT3 (dishevelled binding antagonist of beta catenin 3)
- DPYSL3 (dihydropyrimidinase like 3)
- DST (dystonin)
- DUSP1 (dual specificity phosphatase 1)
- ENSG00000258830
- ENSG00000288725
- EPB41L3 (erythrocyte membrane protein band 4.1 like 3)
- G3BP2 (G3BP stress granule assembly factor 2)
- GPT2 (glutamic--pyruvic transaminase 2)
- H3C6 (H3 clustered histone 6)
- HECTD2 (HECT domain E3 ubiquitin protein ligase 2)
- HSP90AA1 (heat shock protein 90 alpha family class A member 1)
- INTS15 (integrator complex subunit 15)
- IP6K1 (inositol hexakisphosphate kinase 1)
- IST1 (IST1 factor associated with ESCRT-III)
- KPNA3 (karyopherin subunit alpha 3)
- LNPK (lunapark, ER junction formation factor)
- LYPLA2 (lysophospholipase 2)
- MEIS1 (Meis homeobox 1)
- MLLT10 (MLLT10 histone lysine methyltransferase DOT1L cofactor)
- MTPN (myotrophin)
- MYEF2 (myelin expression factor 2)
- NOVA1 (NOVA alternative splicing regulator 1)
- NPTX1 (neuronal pentraxin 1)
- NSF (N-ethylmaleimide sensitive factor, vesicle fusing ATPase)
- PAFAH1B1 (platelet activating factor acetylhydrolase 1b regulatory subunit 1)
- PAK2 (p21 (RAC1) activated kinase 2)
- PCDH18 (protocadherin 18)
- PHTF2 (putative homeodomain transcription factor 2)
- POLR1A (RNA polymerase I subunit A)
- POSTN (periostin)
- PPP1R12B (protein phosphatase 1 regulatory subunit 12B)
- PPP4R3A (protein phosphatase 4 regulatory subunit 3A)
- R3HDM2 (R3H domain containing 2)
- RBM15B (RNA binding motif protein 15B)
- RNGTT (RNA guanylyltransferase and 5'-phosphatase)
- SCAMP1 (secretory carrier membrane protein 1)
- SEC62 (SEC62 preprotein translocation factor)
- SH3GLB1 (SH3 domain containing GRB2 like, endophilin B1)
- SON (SON DNA and RNA binding protein)
- SOX4 (SRY-box transcription factor 4)
- SURF4 (surfeit 4)
- SUZ12 (SUZ12 polycomb repressive complex 2 subunit)
- SYT4 (synaptotagmin 4)
- TAFA1 (TAFA chemokine like family member 1)
- TENM3 (teneurin transmembrane protein 3)
- TFPI (tissue factor pathway inhibitor)
- TMEM33 (transmembrane protein 33)
- TNRC6B (trinucleotide repeat containing adaptor 6B)
- TRIB1 (tribbles pseudokinase 1)
- TRIM33 (tripartite motif containing 33)
- UGGT1 (UDP-glucose glycoprotein glucosyltransferase 1)
- USP33 (ubiquitin specific peptidase 33)
- VMP1 (vacuole membrane protein 1)
- VPS13D (vacuolar protein sorting 13 homolog D)
- WASL (WASP like actin nucleation promoting factor)
- XIAP (X-linked inhibitor of apoptosis)
- YOD1 (YOD1 deubiquitinase)
- YY1AP1 (YY1 associated protein 1)
- ZBED4 (zinc finger BED-type containing 4)
- ZBTB5 (zinc finger and BTB domain containing 5)
- ZBTB6 (zinc finger and BTB domain containing 6)
- ZC3H12C (zinc finger CCCH-type containing 12C)

Targets supported by PAR-CLIP (96):
ACTR3, ACVR2A, ADIPOR2, AFTPH, AHSA1, ANKRD10, ANO6, ARPP19, BUB1B, CALM1, CALR, CARF, CASP3, CBX6, CCT3, CDKN2AIP, CMTM6, CSNK2A1, CSRNP2, CTNND1, CUL3, DDX17, DIAPH1, E2F7, EED,
EIF1AX, EIF4B, EIF5B, ELL, EXOC5, FKBP3, GATAD2A, GTF2H3, H3C14, HIF1A, HNRNPA0, HNRNPA1, HNRNPA2B1, ILF2, IPPK, KBTBD2, KDM2A, KIF3B, LAPTM4A, LDHB, LIMA1, LSM14A, MORF4L2, MRPS7, MTUS1,
NET1, OAZ1, ORC2, PGAM1, PLK1, PMPCB, POLE2, RABGAP1, RALA, RANGAP1, RBM14, RHOA, RPS5, SDCBP, SETD1B, SLC30A1, SNX3, SPRED1, SRPK2, SRRM2, SRSF1, STX6, TAB2, TAF15, TBL1XR1,
TCP1, TENT5C, TMA16, TMBIM6, TMC5, TMED9, TMEM170A, TMEM186, TNRC6A, TOMM20, TOMM70, UBE2D3, UBQLN1, WDCP, XPNPEP1, ZBTB39, ZCCHC14, ZFP36L2, ZKSCAN5, ZNF451, ZNF518A

microRNA: hsa-miR-616-5p
